PMC6849265-13071 2019 3792 MOESM2 ESM.xlsx-Table S9 NER-NER Proteins NR1H2
Homo sapiens, Enrichr library Rummagene transcription factors

Study: PMC6849265
Set type: gene sets mined from supplementary tables of open-access papers
Resource: https://rummagene.com/

Genes (100):
ACTR5, XPC, SUMO1, UVSSA, COPS7A, DDB2, POLR2K, POLR2E, POLR2A, POLR2H, POLE3, NFRKB, CCNH, INO80C, GTF2H5, POLK, INO80, EP300, INO80E, PARP1, PCNA, SUMO2, POLR2G, SUMO3, RFC4,
POLR2I, MNAT1, POLD2, UBE2V2, RFC3, PIAS3, UBA52, PRPF19, CUL4A, RFC2, XRCC1, ACTL6A, PARP2, INO80D, POLD1, RPS27A, ISY1, POLR2C, COPS5, POLR2D, ERCC1, RUVBL1, RPA2, LIG3, UBB,
POLR2B, ELL, MCRS1, COPS6, COPS8, CHD1L, COPS2, POLR2L, USP7, AQR, ISY1-RAB43, ZNF830, CDK7, UBE2NL, USP45, RFC1, POLR2J3, CETN2, GPS1, UBE2I, RPA1, YY1, RNF111, POLD4, POLR2F,
POLE, TFPT, RFC5, ACTR8, RPA3, INO80B, POLE4, RAD23B, POLR2J, COPS7B, XPA, UBE2N, LIG1, DDB1, POLE2, PPIE, POLR2J2, XAB2, COPS3, HMGN1, POLD3, RBX1, PIAS1, TCEA1, COPS4
